Gene set: Obesity
Species: Homo sapiens
Database: Harmonizome dataset CTD Gene-Disease Associations
Description: An eating-related disorder in which excess body fat has accumulated to such an extent that health may be negatively affected. It is commonly defined as a body mass index (weight divided by height squared) of 30 kg/m2 or higher.. A status with BODY WEIGHT that is grossly above the acceptable or desirable weight, usually due to accumulation of excess FATS in the body. The standards may vary with age, sex, genetic or cultural background. In the BODY MASS INDEX, a BMI greater than 30.0 kg/m2 is considered obese, and a BMI greater than 40.0 kg/m2 is considered morbidly obese (MORBID OBESITY). (Experimental Factor Ontology, EFO_0001073)
Link: http://ctdbase.org/detail.go?type=disease&acc=MESH:D009765
Set type: disease
Association: gene-disease associations by manual literature curation
Measurement: association by literature curation

Genes (654):
APOE, LEPR, MIR34A, TNF, AQP7, CASP1, AKT1, SERPINE1, FTO, ADIPOQ, PACS1, ATPAF1, IGFBP2, LBP, CTF1, NPY5R, ADH1B, DPYD, SLC16A7, GHRL, UCP1, UCP3, ADRB2, MIR184, NEGR1,
SUCLA2, ENPP1, UQCRC2, NTRK2, AKAP1, SOD2, ME1, CES1, FASN, FGF21, KITLG, PPARGC1B, CYP2E1, PLIN1, AKR1C3, MC4R, PPARG, SCD, FOXO3, PPARA, UCP2, HMGB2, SDC3, LEP, MMP9,
GH1, ASIP, ALDH6A1, PMCH, VLDLR, PTGS2, PFKFB3, ECHS1, LACTB, INPP5E, RMST, GNB3, LPL, PARP1, ICAM1, MMUT, ACADM, HOXB5, GNAS, TFRC, IRS1, CA3, CPE, TRPV1, HTR2C,
HTR2A, SIRT3, SIRT1, CARTPT, ALDH1L1, GFPT1, INS, F2, AGRP, CPB2, ACLY, BCHE, HMOX1, SREBF1, CIDEA, NQO1, RAI1, HADH, GNPDA2, ADRB3, ESR1, BMIQ7, PCK1, BMIQ8, SAT1,
ACSL1, TF, PCSK1, MC3R, ACACB, CNR1, IL6, FFAR4, PRKCH, MTCH2, GLUL, AFF4, TBC1D1, KCTD15, SLC22A1, GPX1, CYCS, DCXR, HSD11B1, CS, PPM1L, FTL, GCG, CYB5A, SH2B1,
NR0B2, ADRB1, PYY, CTSS, NEIL1, NAMPT, GPX3, GAS7, TNFRSF1B, EFNB1, NHLH2, ETFDH, POMC, SUCLG2, PRKAR2B, FAAH, NR1I3, NPY1R, CYP26B1, PPARD, COX7C, NPC1, NR1I2, STS, HK2,
ACP5, IGF2, SIM1, TMEM18, MIR21, CAT, CYP3A4, RELA, SOD1, GSK3B, FOS, PPARGC1A, TGFB1, VCAM1, CEBPA, ACACA, HMGCR, CASP3, NOS2, INSR, NFKB1, IGF1, NR3C1, BCL2, CCND1,
MAPK8, VEGFA, CCL2, CTNNB1, TH, MAPK3, IL1B, MAPK1, STAT3, ALB, ACOX1, SPP1, SLC2A4, MAPK9, EGR1, CDKN1A, CPT1A, BAX, JUN, NFE2L2, FSHB, MYC, CASP7, NPY, CYP11A1,
FASLG, ABCB1, HSPA5, HMGCS1, NFKBIA, LDLR, CDK2, IFNG, GSR, CYP1A1, CRP, FABP4, CDK4, DDIT3, BDNF, SLC2A2, CREB1, CASP8, CYP17A1, FAS, TP53, CYP19A1, EDN1, BCL2L1, DUSP1,
CASP9, HSPE1, PNPLA2, HSD3B1, CDKN1B, ERN1, CD36, GAPDH, IL4, BAD, G6PD, MMP2, TLR4, PRL, COL1A1, MMP13, TTR, HSD3B2, ATP2A2, FOXO1, STAR, AGT, PRKCA, NOX4, GPT,
CYBA, ACADVL, MMP7, SLC2A1, NOS3, LIPE, RELN, FOSL1, ACTA2, H2AX, IL5, CCNB1, CAMK2A, ADIPOR2, IL10, GSTA4, CYP2B6, AHR, CEBPB, HDAC2, JUND, CYP1B1, XIAP, RXRA, APOC3,
ATF3, APP, XBP1, ENO1, GCLC, IGFBP1, ABCG2, SP1, NCOA1, HSPB1, GPAM, CAV1, SCARB1, CYP1A2, IGF1R, MSMO1, UGT2B17, CCNE1, APOB, TALDO1, CCNA2, RB1, CASP4, XDH, VIM,
CYP2D6, TIMP1, EIF4EBP1, MAOA, MAP2K6, PDK1, ABCB11, FN1, PCNA, DPP4, JAK1, AR, SELE, G6PC1, HSD17B1, NCF1, HIF1A, SGK1, NUPR1, EGFR, ITGAV, GADD45A, CCND2, HSPA9, CYP2C9,
LDHA, ATF4, ID2, UGT1A6, KLF4, RXRB, THBS1, MPO, ABCC2, CTSD, NR1H3, DNAJB9, SLC22A2, ACSL5, FABP1, CLU, DNMT1, IDI1, MTTP, PDIA3, CYP3A5, MAPK14, INSIG1, BMAL1, ALDH9A1,
NR1H4, HSP90B1, CYP21A2, IL1A, MTOR, IGFBP5, SNCA, IL2, SREBF2, HSD17B4, TFF1, ATP5F1B, GSTP1, AGTR2, CASP2, CCL5, LHB, CXCL8, BNIP3, MKI67, RUNX2, CASP6, CD14, BID, TIMP3,
MAOB, RORA, JUNB, DDIT4, CLDN4, HSD11B2, TSHB, TIMP2, CCL3, MMP3, SULT1A1, ID3, GSTA2, CYP2C19, CHUK, JAK2, CYP7A1, STAT1, DUSP6, CXCL12, EPHX1, KEAP1, BIRC2, DYNLL1, HSD17B10,
LGALS1, SLC6A3, ESR2, FDPS, EIF2A, CPT2, CFLAR, CRH, EIF2S1, EIF2AK3, LIPC, EEF2, APOC1, TFAM, KCNH2, UGT1A9, FADS1, PRLR, UGT1A1, DCLK1, PRKAA2, IRAK1, SLC16A1, HSPA1B, CASP12,
IGFBP4, ATF6, DNMT3B, ALDOC, CPT1B, KDR, BMP2, ABCA1, ALPL, SOCS3, CRY1, SQLE, IRS2, NR1D1, CDH1, LDHB, CRYAB, EGR2, CLDN1, IKBKB, HSD17B7, DNMT3A, SPARC, CXCL10, CREBBP,
S100B, SLC25A20, PAH, SIAH2, UGP2, UFM1, TRIB3, PRKAA1, NUCLEOLIN, PIK3R1, PTGES, FABP3, PLD1, CCN2, CXCL1, ATM, EGF, TPI1, MGLL, DDX17, CXCL2, IL18, CXCL5, CA2, PRKCB,
PKM, ACE, DECR1, GCK, ITGB1, GSK3A, EPO, TXNRD1, ENC1, EGR3, VNN1, VCAN, RPS6KB1, BIRC5, GJA1, S100A6, PTGES2, ADIPOR1, PDX1, HNF4A, CKB, FGF2, GSN, ACHE, BCL10,
LIPG, AGR2, PPP3CA, SLC27A2, ORM1, MCL1, TLR2, NPPB, CYP4A11, LCAT, GFAP, ID1, RBP4, BSG, RETN, ANGPTL4, WSB1, TXNIP, CCND3, DIO2, GFRA1, NFKB2, NEDD9, CDH2, IRX3,
DGAT2, SLC27A1, CAMK4, IVNS1ABP, CSRP3, PPP1R15A, IGFBP3, MT2A, STIP1, FBP1, CHEK2, HSPD1, PGR, SMC2, UROD, DNAJC10, FAM162A, ZDHHC2, TGFB2, CDK1, SLC2A3, GCH1, COMT, BAK1, TNFSF10,
TAGLN, CCL22, NGFR, HERPUD1, ACE2, ARPP19, ICAM3, PGD, SH3BGRL2, FOSB, PAQR9, FYN, CCK, C1S, CD9, NDUFA3, DLD, SRC, SHBG, CD68, CBS, CYP8B1, RCBTB1, DEPP1, NR5A1,
PDK4, CLK1, NGF, E2F1, GADD45G, MIF, NUCB2, HGF, CDKN2A, MGMT, GSTM3, CHEK1, GNAI2, MALAT1, PLTP, AGTR1, RPS6, CFTR, ECH1, CKS1B, PDGFRB, APOC2, CEBPD, APOA1, TOP2A,
PLAT, INHBB, DUSP10, PTPN11, CALR, TGFBR2, CD44, NAPEPLD, OSBPL8, TIMM10, CD40, MAP2K3, MYH7, CDC25C, PRKCE, FGL1, IL12B, ARRDC3, MYBL2, SQSTM1, ACAD11, PHB1, PNPLA3, HACL1, COL6A3,
GPD2, HSP90AA1, CYP26A1, HRAS, BBC3, TNFRSF10B, ADAM9, ATP1A1, ALDH2, CCDC88A, ARIH2, TGIF2, SHB, ARNT, CYBB, FABP7, BIK, SLCO2B1, GPD1, CD86, NDUFV2, SKAP2, CBX5, CCPG1, ANXA5,
EHHADH, PPP1R3C, ANPEP, IDH2
